Gene set: Uterus-pericyte cell
Species: Homo sapiens
Database: Harmonizome dataset Tabula Sapiens Gene-Cell Associations
Description: pericyte cell from uterus associated with CL_0000669 (Tabula Sapiens)
Set type: cell type
Association: gene-cell type associations by differential expression of gene across cell types
Measurement: gene expression by RNA-seq

Genes (100):
OR56A3, BMP8A, PI15, HIGD1B, LRRC10B, GJA4, ADAMTS4, DCLK3, WFDC1, RASD2, OR2A5, COL18A1, TRPC4, MT1A, ADRA2A, COXFA4L2, BATF3, CHSY1, FBXL13, PHLDA1, SGIP1, IER3, LZTS1, PDGFA, GUCY1A2,
APOLD1, SEL1L2, RGS5, SLC7A2, INHBA, SRL, PMEPA1, KCNK9, IL24, PLXDC1, MYOM2, MT2A, HILPDA, RGS16, HES4, CCDC3, RGS6, KCNE4, IGFBP7, SERPINI1, TPM2, NEU4, SPARC, COL1A1, MAP3K7CL,
LIF, PTP4A3, ACTA2, MTHFD2, LINGO1, TPPP3, KCNJ8, COL4A2, SEMA5B, BGN, PPP1R14A, COX4I2, GEM, ARHGEF7, AKAP12, MYL9, CCDC102B, GRIP2, THY1, TAGLN, MYH11, NOTCH3, ISG15, ADGRA2, CACNA1H,
FSTL3, NFASC, TGFB1I1, TRPC6, NGF, ANGPT2, S1PR3, HEYL, FJX1, ADIRF, AMIGO2, CSPG4, HTR1F, ADRA2C, PDK4, PITPNC1, SOCS2, NRIP2, COL5A3, TTYH1, GPR4, ITGA7, RNF152, GADD45B, PRRT2
